Organism: Xenopus tropicalis
Source: Gene Ontology annotations
Aspect: cellular component
Evidence codes: IBA biological aspect of ancestor

Genes annotated directly: is active in, IBA (7):
- LOC100497338 (synaptotagmin-1)
- syt1 (synaptotagmin 1)
- syt13 (synaptotagmin 13)
- syt2 (synaptotagmin 2)
- syt5 (synaptotagmin 5)
- syt8 (synaptotagmin 8)
- syt9 (synaptotagmin 9)

Further genes annotated to more specific terms (2):
- penk (proenkephalin)
- pdyn (prodynorphin)

GO term: dense core granule
Electron-dense organelle with a granular internal matrix; contains proteins destined to be secreted.
Identifier: GO:0031045
Synonyms: dense core vesicle
Parent terms: is a secretory granule
Child terms with annotated genes: dense core granule lumen (2); neuronal dense core vesicle (2)
